Organism: Aspergillus nidulans FGSC A4
Source: Gene Ontology annotations
Aspect: molecular function
Evidence codes: IBA biological aspect of ancestor

Genes annotated directly: enables, IBA (4):
- ANIA_03781 (uncharacterized protein)
- ANIA_08956 (uncharacterized protein)
- ANIA_11011 (inorganic phosphate transporter)
- ANIA_10343 (inorganic phosphate transporter)

GO term: sodium:phosphate symporter activity
Enables the transfer of a solute or solutes from one side of a membrane to the other according to the reaction: Na+(out) + phosphate(out) = Na+(in) + phosphate(in).
Identifier: GO:0005436
Synonyms: sodium/phosphate symporter activity
Parent terms: is a phosphate transmembrane transporter activity; is a solute:sodium symporter activity
